# Decreased Circulating Alkaline Phosphatase Level (MP:0002966)

Organism: Mus musculus
Source: Enrichr library KOMP2 Mouse Phenotypes 2022
Set type: genes associated with a phenotype
Resource: https://www.mousephenotype.org/

Genes (80):
Cfap36, Klhdc10, Wbp1l, Nr1d1, Myl2, Card11, Kctd15, Serping1, Strap, Pkd1, Gatm, Iah1, Tuft1, Rhbdf2, Sst, Spred1, Phf14, Tmem116, Arpc1b, Csnk1g3, Snx8, Vps13b, Cidec, Tfeb, Prrt2,
Hr, Polr3d, Hectd1, Itch, Mims2, Chrna9, Chsy1, Faf1, Amelx, Psmc2, Abca13, Clptm1l, Prkaa2, Man2a1, Glrb, Grhl3, Xylb, Tyw1, Il2ra, Lhx1, Ing4, Nrxn1, Adipor1, Lrrk1, Cgref1,
Cnot4, Gprasp3, Asphd1, Gzf1, Atp2a2, Cyp19a1, Ndufb9, Txnip, Prkra, Kbtbd8, Ngfr, Phykpl, Pwwp3a, Dbnl, Rbfox3, Npr2, Tnxb, Stat1, Ltn1, Limd1, Ubp1, Rnf10, Rhd, Slc38a10, Scn4a,
Aldh2, Mtmr2, Rgl3, Selenbp1, Smad3
